# hyperpermeability

Organism: Homo sapiens
Source: Harmonizome dataset GeneRIF Biological Term Annotations
Set type: biological term
Association: gene-biological term associations from literature-supported statements describing functions of genes
Measurement: association by literature curation

Genes (41):
ADAM15, ADAM17, ADCYAP1, ADIPOQ, AGER, AGT, ARF6, CAPN2, CAV1, CDH5, CFH, CLOCK, CREG1, CTNNB1, CTNND1, CYP2E1, EZR, FOS, HIF1A, HMGB1, IL18, ITGB6, JUN, MAPK1, MAPK3,
MSN, NOS2, NOS3, PER2, PIGF, PRKCZ, RAC1, RDX, RHOA, STIM1, TIMP3, TNF, TNFSF10, TRPV4, VEGFA, VIP
